GO term: melanocortin receptor binding
Species: Danio rerio
Database: Gene Ontology annotations
Description: Binding to a melanocortin receptor.
Identifier: GO:0031779
Parent terms: is a neuropeptide receptor binding
Child terms with annotated genes: corticotropin hormone receptor binding (2); type 3 melanocortin receptor binding (3); type 4 melanocortin receptor binding (3); type 5 melanocortin receptor binding (2); type 1 melanocortin receptor binding (3)
Aspect: molecular function
Evidence codes: IPI physical interaction

Genes annotated directly (1):
- mrap (melanocortin 2 receptor accessory protein): enables, IPI with UniProtKB:A7Y4C2 PMID:26752246

Further genes annotated to more specific terms (3):
- agrp (agouti related neuropeptide)
- mrap2a (melanocortin 2 receptor accessory protein 2a)
- mrap2b (melanocortin 2 receptor accessory protein 2b)
